GO0005078 map kinase scaffold activity
Homo sapiens, miEAA, miRWalk GO mature

microRNAs (5):
hsa-miR-128-3p, hsa-miR-191-3p, hsa-miR-296-3p, hsa-miR-320a-3p, hsa-miR-346
